extracellular matrix disassembly
Xenopus laevis, Gene Ontology annotations

A process that results in the breakdown of the extracellular matrix.

Identifier: GO:0022617
Parent terms: is a cellular component disassembly; is a extracellular matrix organization
Aspect: biological process
Evidence codes: ISS sequence or structural similarity

Genes annotated directly (1):
- mmp13l.L (matrix metallopeptidase 13 (collagenase 3) like L homeolog): acts upstream of or within, ISS
